# sterol biosynthetic process

Organism: Homo sapiens
Source: Gene Ontology annotations
Aspect: biological process
Evidence codes: IBA biological aspect of ancestor; IDA direct assay; IEA electronic annotation; NAS non-traceable author statement; TAS traceable author statement

The chemical reactions and pathways resulting in the formation of sterols, steroids with one or more hydroxyl groups and a hydrocarbon side-chain in the molecule.

Genes annotated directly (5):
- FAXDC2 (fatty acid hydroxylase domain containing 2): involved in, IBA
- PRKAG2 (protein kinase AMP-activated non-catalytic subunit gamma 2): involved in, TAS PMID:9208914
- PMVK (phosphomevalonate kinase): involved in, IDA PMID:16519518; IEA
- HMGCR (3-hydroxy-3-methylglutaryl-CoA reductase): involved in, IBA
- SQLE (squalene epoxidase): involved in, IDA PMID:30626872; NAS PMID:9286711; IEA; IBA

Genes annotated directly: involved in, IEA (6):
- DHCR7 (7-dehydrocholesterol reductase)
- FDPS (farnesyl diphosphate synthase)
- LBR (lamin B receptor)
- LSS (lanosterol synthase)
- NSDHL (NAD(P) dependent 3-beta-hydroxysteroid dehydrogenase NSDHL)
- TM7SF2 (transmembrane 7 superfamily member 2)

Further genes annotated to more specific terms (21):
- HMGCS1 (3-hydroxy-3-methylglutaryl-CoA synthase 1)
- CH25H (cholesterol 25-hydroxylase)
- G6PD (glucose-6-phosphate dehydrogenase)
- PLPP6 (phospholipid phosphatase 6)
- FDFT1 (farnesyl-diphosphate farnesyltransferase 1)
- ARV1 (ARV1 fatty acid homeostasis modulator)
- INSIG1 (insulin induced gene 1)
- MVD (mevalonate diphosphate decarboxylase)
- MVK (mevalonate kinase)
- ACAA2 (acetyl-CoA acyltransferase 2)
- INSIG2 (insulin induced gene 2)
- DHCR24 (24-dehydrocholesterol reductase)
- MSMO1 (methylsterol monooxygenase 1)
- EBP (EBP cholestenol delta-isomerase)
- IDI1 (isopentenyl-diphosphate delta isomerase 1)
- ACLY (ATP citrate lyase)
- CYP51A1 (cytochrome P450 family 51 subfamily A member 1)
- NPC1L1 (NPC1 like intracellular cholesterol transporter 1)
- HSD17B7 (hydroxysteroid 17-beta dehydrogenase 7)
- SC5D (sterol-C5-desaturase)
- CES1 (carboxylesterase 1)

Identifier: GO:0016126
Synonyms: sterol anabolism; sterol biosynthesis; sterol formation; sterol synthesis
Parent terms: is a steroid biosynthetic process; is a sterol metabolic process
Child terms with annotated genes: cholesterol biosynthetic process (29); zymosterol biosynthetic process (16)
